GRAMD1C (Homo sapiens): relations recorded in MSigDB transcription factor motif sets

GRAMD1C has its expression controlled by FOXO4; GFI1; POU2F1; STAT5A.